Organism: Saccharomyces cerevisiae S288C
Source: Gene Ontology annotations
Aspect: biological process
Evidence codes: IMP mutant phenotype; IPI physical interaction

Genes annotated directly (1):
- SCS2 (phosphatidylinositol-binding protein SCS2): involved in, IMP (has input OPI1) PMID:12727870; IPI with OPI1 (has input OPI1) PMID:12727870

GO term: negative regulation of protein import into nucleus
Any process that stops, prevents, or reduces the frequency, rate or extent of the movement of proteins from the cytoplasm into the nucleus.
Identifier: GO:0042308
Synonyms: down regulation of protein import into nucleus; down-regulation of protein import into nucleus; downregulation of protein import into nucleus; negative regulation of protein import into cell nucleus; negative regulation of protein transport from cytoplasm to nucleus; negative regulation of protein-nucleus import
Parent terms: is a regulation of protein import into nucleus; is a negative regulation of nucleocytoplasmic transport; is a negative regulation of intracellular protein transport; is a negative regulation of protein localization to nucleus
Regulates: negatively regulates protein import into nucleus
